# brain morphogenesis (GO:0048854)

Organism: Danio rerio
Source: FishEnrichr library GO Biological Process 2018
Set type: genes annotated to a Gene Ontology biological process

Genes (27):
- atp1a1a
- crppa (CDP-L-ribitol pyrophosphorylase A)
- ctnna2 (catenin alpha 2)
- cyp26a1 (cytochrome P450 family 26 subfamily A member 1)
- dharma (dharma)
- foxh1 (forkhead box H1)
- lama1 (laminin subunit alpha 1)
- lamb1a (laminin subunit beta 1a)
- lamc1 (laminin subunit gamma 1)
- lgi1b (leucine rich glioma inactivated 1b)
- mgaa (MAX dimerization protein MGA a)
- ndr2 (nodal-related 2)
- pafah1b1a (platelet-activating factor acetylhydrolase 1b, regulatory subunit 1a)
- pafah1b1b (platelet-activating factor acetylhydrolase 1b, regulatory subunit 1b)
- pcdh19 (protocadherin 19)
- prnprs3 (prion protein, related sequence 3)
- rars2 (arginyl-tRNA synthetase 2, mitochondrial)
- sbno2a (strawberry notch homolog 2a)
- shank1 (SH3 and multiple ankyrin repeat domains 1)
- shank2b (SH3 and multiple ankyrin repeat domains 2b)
- shank3a (SH3 and multiple ankyrin repeat domains 3a)
- shank3b (SH3 and multiple ankyrin repeat domains 3b)
- si:ch1073-450f2
- syngap1b (synaptic Ras GTPase activating protein 1b)
- tdgf1 (teratocarcinoma-derived growth factor 1)
- tgif1 (TGFB-induced factor homeobox 1)
- tsen54 (TSEN54 tRNA splicing endonuclease subunit)
